Organism: Homo sapiens
Source: miEAA, NPInter mature

microRNAs (5):
hsa-miR-27a-3p, hsa-miR-3681-3p, hsa-miR-128-3p, hsa-miR-216a-3p, hsa-miR-27b-3p

microRNA set: NT5C1A
